HES1 (hes family bHLH transcription factor 1)
Homo sapiens, ChEA3 tissue library, fibroblast

Content: genes co-expressed with the factor in samples of this tissue

Co-expressed genes (300):
RGS16, USP8, CDK4, GMFB, TSFM, SNX22, NR4A1, SPTSSA, HS3ST1, FOS, OSBPL6, RPL36AL, SEM1, KGD4, PNRC2P1, NABP1, POLR2L, FOSB, UQCR10, SNRPB2, NCALD, HYPK, MRPL57, IGLV3-21, COX7B,
AP000568.2, ADIRF, JUNB, SUMO2, NR4A2, POMP, IER3IP1, IFT74, SDHAF2, PFDN4, PCSK5, SNRPD3, MOB3B, HLA-DRA, CH17-60O17.5, JUND, CSTB, SENP5, PMEL, CPB1, NFKBIA, MRPL14, DAZ1, KCP, CISD2,
PSMB2, ZFP36, METTL1, TMA7, CETN2, RBX1, MLANA, RP11-130L8.3, BHLHE40, NDUFB6, AIMP1, HLA-DRB3, IGLV2-5, GADD45GIP1, SERTAD1, SOD1, CCN6, GADD45B, UBE2L3, SELENOK, PNRC1, LSM3, MRPS14, RSPH9, IGLL5,
TXN, RASGEF1B, DNAJC19, POLR2J, SNRPF, SERF1A, MRPS21, HES5, COX5B, RPEL1, SELE, RP11-665E10.1, YIPF4, C1D, RAMAC, UPF3AP2, C1orf52, FAM162A, RHEB, RINL, EQTN, C2CD4B, TYR, RBM8A, CAAP1,
DERL2, FSD2, MITF, PAQR5, NR0B1, RP11-275A14.1, STMP1, COXFA4, RP11-179A10.2, SLC60A2P1, HLA-DRB1, SOX18, TSPAN31, ZNF75A, VCF2, NUPR1, RASD1, ELOC, ACOT13, OFD1P11Y, AC027612.6, SRA1, UQCC3, BUB3, FKBP3,
RPL21, SERF2, ELOCP17, MRPL17, GNL3, ABCB5, RP11-484L7.1, COX17, PIP4P2, SNRPD1, NUDCD2, IGLV1-47, APOOL, CD74, RPL23A, MRPL19, FOXD2, C14orf119, RP11-498E11.2, C14orf39, EFNA1, COX20, NOL7, RP11-468E2.4, ERG28,
LIN52, ARL3, MRPL50, RNF24, SUMO1, DNAJC15, NACA4P, C5orf63, EIF5AL1, KLKP1, LCMT2, IFT57, FDCSP, RP11-324H7.1, MPLKIP, CCL21, TRIB1, EGR1, SCUBE2, USP17L20, CHMP1B, CISD1, USP17L21, USP17L16P, RP3-445O10.1,
MIA, CWC15, AGAP2, NPM1P14, UQCRFS1, C1QTNF2, CLEC2D, PAFAH1B2, USP17L17, VAPA, ST13P13, POLE4, SLA2, C9orf72, RP11-196I18.3, TIMM9, USP17L19, TRARG1, MMRN1, USP17L10, SON, RAB9A, RNF168, MRPL13, BHLHE41,
ZCCHC9, CYP27B1, SAP18P2, GTF2H5, CLVS1, MRPS17, NDUFA6, PLVAP, TP53RK, CH507-42P11.8, BLOC1S1, RP11-344G13.2, RCN2, RP11-448K10.1, RP11-701H24.9, TCIM, RHCE, MESP1, IGLV6-57, CCL23, RP11-726G1.1, RPA3, DIMT1, IL32, PIN4,
COA8, HMGN3, MNAT1, IGHV4-39, ATF3, SLC25A53, TAF12, LINGO2, CITED1, PARD6B, PHACTR1, IGLC3, FTH1, SH3TC1, IGLJ3, EIF1AY, TRMT10C, MCMDC2, LYRM4, RP11-55C6.1, UBIAD1, ACYP2, CABP4, RP11-734E19.1, NEK8,
XKRYP3, NBDY, TOMM22, FDX1, C19orf48P, TVP23C, SELP, ATP23, RP11-290O12.1, SAP18, SDHAF4, RPS27L, ST6GALNAC2, UFM1, OFD1P5Y, NPM1P40, CX3CL1, UQCC5, MED28, TPMT, GARIN3P1, CHMP2B, COX6C, MTND5P21, DPH3,
IGKV3-15, RIPK4, DUT, TMEM242, NRDE2, ATP5MC3, CRTAC1, CXCL2, TUSC1, MGMT, CCAR1, HSBP1, SMIM7, NOP58, IGHG1, TMEM45B, P2RX5-TAX1BP3, IGKV1-33, HEPACAM, RPP25, IGHJ4, BRK1, MED6, CNNM2, CDRT15P5
